membrane organization
Xenopus tropicalis, Gene Ontology annotations

A process which results in the assembly, arrangement of constituent parts, or disassembly of a membrane. A membrane is a double layer of lipid molecules that encloses all cells, and, in eukaryotes, many organelles; may be a single or double lipid bilayer; also includes associated proteins.

Identifier: GO:0061024
Synonyms: cellular membrane organisation; cellular membrane organization; membrane organisation
Parent terms: is a cellular component organization
Child terms with annotated genes: postsynaptic membrane organization (6); vesicle budding from membrane (33); nuclear envelope organization (24); mitochondrial membrane organization (25); plasma membrane organization (56); membrane invagination (22); membrane raft organization (7); protein transport within lipid bilayer (2); T-tubule organization (4); neuronal ion channel clustering (1); synaptic vesicle membrane organization (9); protein insertion into membrane (33); membrane fusion (57); midbody abscission (4); membrane assembly (24); nuclear membrane organization (18); membrane fission (3); endoplasmic reticulum membrane organization (7); regulation of membrane lipid distribution (46); presynaptic membrane organization (1); membrane tubulation (1); membrane bending (1); intermembrane lipid transfer (7)
Aspect: biological process
Evidence codes: IBA biological aspect of ancestor; IEA electronic annotation

Genes annotated directly: acts upstream of or within, IEA (5):
agrn cln3 fchsd1 hip1 hip1r

Genes annotated directly: involved in, IBA (12):
- mtss2 (MTSS I-BAR domain containing 2)
- tor1aip1 (torsin A interacting protein 1)
- sh3d21 (SH3 domain containing 21)
- tor1aip2 (torsin A interacting protein 2)
- sh3gl1 (SH3-domain GRB2-like 1)
- sh3glb2 (SH3 domain containing GRB2 like, endophilin B2)
- sar1a (secretion associated, Ras related GTPase 1A)
- tmem33 (transmembrane protein 33)
- sh3gl3 (SH3-domain GRB2-like 3)
- mtss1.2 (metastasis suppressor 1, gene 2)
- sar1b (secretion associated, Ras related GTPase 1B)
- sh3glb1 (SH3 domain GRB2 like, endophilin B1)

Further genes annotated to more specific terms (271):
abca1, abca4, adgrb1, ahnak2, ankle2, ano3, ano4, ano5, ano6, ano7, ano9, ap3d1, apoo, apool, arfgap2, arfgap3, arhgap25, arv1, atl2, atl3, atp10a, atp10b, atp10d, atp11a, atp11b,
atp11c, atp13a2, atp8a1, atp8a2, atp8b1, atp8b3, atp8b4, atp9a, atp9b, aurkb, baiap2, baiap2l1, baiap2l2, bcs1l, bet1, bin2, bin3, brox, camlg, cav1, cav2, cav3, cav3.2, chchd3, chmp2a,
chmp4b, chmp4c, chmp5, chmp6, chmp7, chrna2, cox18, cptp, ctdnep1, cul3, degs1, dlg4, dnajc11, dnm1, dnm2, dnm3, dysf, dysfl, emc10, emc2, emc3, emc4, emc6, emc7, emc8,
emc9, fer1l4, fer1l6, get1, get3, get4, ghitm, gltp, gltpd2, golph3, golph3l, gosr1, gosr2, gphn, hace1, havcr1, huwe1, ica1, immt, lemd3, letm1, lhfpl4, lmna, lmnb1, lmnb2,
lmnb3, LOC100485322, LOC100485551, LOC100487361, LOC100488536, LOC100489081, LOC100490855, LOC100491227, LOC100491292, LOC100496796, LOC100497953, LOC101731311, LOC101732476, LOC101732542, LOC101732881, LOC101734097, LOC116409453, LOC116409852, lrrc4, maip1, megf10, mfsd2a, MGC147475, micos13, mitd1,
mmgt1, mtmr3, mtmr4, mtrr, mtss1, mtx1, mtx2, mtx3, mx1, myof, myrf, nlgn3, nomo3, nsfl1c, otof, oxa1l, pacsin1, pacsin2, pacsin3, pef1, picalm, picalml, pikfyve, plekha8, plk1,
plscr1, plscr2, plscr3, plscr4, plscr5, ppp1cc, preb, prrt2, prx, rab32, rab34, rab38, rab7a, reep4, rft1, rilpl1, rilpl2, romo1, rtn3, rtn4, rtp3, rtp3a.3, rtp3b, rtp3d, rtp3e,
rubcnl, samm50, sclt1, sec13, sec22b, sec23a, sec23b, sec24a, sec24b, sec24c, sec24d, sec31a, sec31b, sh3gl2, shisa7, slc25a46, slc66a2, slc66a2.2, snap23, snap25, snap29, snap91, snx18, snx33, snx9,
spast, spire1, spire2, steep1, stx12, stx16, stx1a, stx1b, stx2, stx3, stx4, stx5, stx7, syt11, syt4, syt7, tafazzin, tfg, tgfbrap1, timd4, timm10, timm10b, timm22, timm29, timm9,
tlcd2, tmed9, tmem11, tmem111, tmem147, tmem30a, tmem30b, tmem43, tomm70, tor1a, tor1b, tram1, tram2, trim72, tsnare1, ubl4a, ubxn2a, ubxn2b, uso1, uvrag, vamp1, vamp2, vamp3, vamp7, vamp8,
vapb, vcpip1, vps13a, vps13c, vps13d, vps41, vps8, vti1a, vti1b, wdr83os, XB5759208, XB5922676, XB5932841, XB994119, xkr4, xkr6, xkr7, xkr8, yipf4, yipf7, znf385b
